# negative regulation of T cell mediated immune response to tumor cell

Organism: Sus scrofa
Source: Gene Ontology annotations
Aspect: biological process
Evidence codes: IEA electronic annotation

Any process that stops, prevents, or reduces the frequency, rate, or extent of a T cell mediated immune response to tumor cell.

Genes annotated directly: involved in, IEA (8):
AHR CD274 IL4I1 LAG3 MAPK3 PDCD1 UFL1 USP5

Identifier: GO:0002841
Synonyms: down regulation of T cell mediated immune response to tumor cell; down-regulation of T cell mediated immune response to tumor cell; downregulation of T cell mediated immune response to tumor cell; negative regulation of T cell mediated immune response to tumour cell; negative regulation of T lymphocyte mediated immune response to tumor cell; negative regulation of T-cell mediated immune response to tumor cell
Parent terms: is a negative regulation of T cell mediated immunity; is a negative regulation of immune response to tumor cell; is a regulation of T cell mediated immune response to tumor cell
Regulates: negatively regulates T cell mediated immune response to tumor cell
